Organism: Mus musculus
Source: Gene Ontology annotations
Aspect: biological process
Evidence codes: IDA direct assay; ISO sequence orthology

Genes annotated directly (2):
- Il3 (interleukin 3): acts upstream of or within, IDA PMID:8378315
- Jak2: involved in, IDA PMID:20304997

Genes annotated directly: involved in, ISO (6):
- Agtr1a (angiotensin II receptor, type 1a)
- Prlr (prolactin receptor)
- Ghr (growth hormone receptor)
- Ptk2b (PTK2 protein tyrosine kinase 2 beta)
- Pibf1 (progesterone immunomodulatory binding factor 1)
- Prl3d1 (prolactin family 3, subfamily d, member 1)

GO term: activation of Janus kinase activity
The process of introducing a phosphate group to a tyrosine residue of a JAK (Janus Activated Kinase) protein, thereby activating it.
Identifier: GO:0042976
Synonyms: activation of JAK protein; activation of JAK protein by tyrosine phosphorylation; positive regulation of JAK protein activity by tyrosine phosphorylation; tyrosine phosphorylation of JAK protein
Parent terms: is a peptidyl-tyrosine phosphorylation; is a activation of protein kinase activity; part of positive regulation of receptor signaling pathway via JAK-STAT
